Relations of Homo sapiens FUBP3 in curated interaction databases, through Pathway Commons

FUBP3 interacts with AATF (BioGRID) [PMID 31363146]; ABCE1 (BioGRID) [PMID 25659154]; ACE2 (BioGRID) [PMID 34709727, 36057605]; AGO1 (BioGRID) [PMID 29395067]; AGO2 (BioGRID) [PMID 29395067]; AGO3 (BioGRID) [PMID 29395067]; AIFM1 (BioGRID) [PMID 29395067]; AKAP1 (BioGRID) [PMID 32877691, 34079125]; ALG13 (BioGRID) [PMID 29395067]; ANKRD17 (BioGRID) [PMID 29395067]; APP (BioGRID) [PMID 21832049]; AR (BioGRID) [PMID 35785414]; ARF4 (BioGRID) [PMID 26344197]; ARHGAP40 (BioGRID) [PMID 32203420]; ARHGEF19 (BioGRID) [PMID 32203420]; ARHGEF25 (BioGRID) [PMID 32203420]; ARHGEF4 (IntAct/BioGRID) [PMID 32203420]; ATF1 (BioGRID) [PMID 29395067]; ATXN1 (IntAct/BioGRID) [PMID 23275563]; ATXN2 (BioGRID) [PMID 29395067]; AURKA (BioGRID) [PMID 32989298]; B9D2 (IntAct/BioGRID) [PMID 26638075]; BCOR (IntAct/BioGRID) [PMID 27505670]; BIRC3 (BioGRID) [PMID 30948266]; BMI1 (IntAct/BioGRID) [PMID 34316702].
FUBP3 interacts with BRD4 (BioGRID) [PMID 32416067]; BSG (BioGRID) [PMID 34709727]; C8orf82 (BioGRID) [PMID 32877691]; CALCOCO2 (BioGRID) [PMID 35695513]; CAND1 (IntAct/BioGRID) [PMID 21145461]; CAPRIN1 (BioGRID) [PMID 29395067]; CAPZB (BioGRID) [PMID 35271311]; CCAR1 (BioGRID) [PMID 29395067]; CCDC88A (IntAct/BioGRID) [PMID 26496610]; CCNF (BioGRID) [PMID 36114006]; CDK18 (IntAct/BioGRID) [PMID 26496610]; CDK9 (BioGRID) [PMID 26209609]; CELF1 (BioGRID) [PMID 29395067]; CELF2 (BioGRID) [PMID 29395067]; CEP85 (BioGRID) [PMID 29395067]; CFTR (IntAct) [PMID 36012204]; CKMT1A (BioGRID) [PMID 35831314]; CKMT1B (BioGRID) [PMID 35831314]; CLEC14A (BioGRID) [PMID 23979707]; CLPP (BioGRID) [PMID 32628020]; CNOT1 (BioGRID) [PMID 29395067]; CNOT10 (BioGRID) [PMID 29395067]; CNOT11 (BioGRID) [PMID 29395067]; CNOT2 (BioGRID) [PMID 29395067]; CNOT3 (BioGRID) [PMID 29395067].
FUBP3 interacts with CNOT9 (BioGRID) [PMID 29395067]; COPS5 (IntAct/BioGRID) [PMID 21145461]; CPEB1 (IntAct/BioGRID) [PMID 35140242]; CPEB4 (BioGRID) [PMID 29395067]; CPSF6 (BioGRID) [PMID 29395067]; CPSF7 (BioGRID) [PMID 29395067]; CSDE1 (BioGRID) [PMID 29395067]; CSRP1 (BioGRID) [PMID 26344197]; CTIF (BioGRID) [PMID 29395067]; CTSD (BioGRID) [PMID 26344197]; CUL7 (BioGRID) [PMID 24711643]; DAP3 (BioGRID) [PMID 29395067]; DAZAP1 (BioGRID) [PMID 26344197, 29395067]; DAZL (BioGRID) [PMID 29395067]; DCAF4 (BioGRID) [PMID 37689310]; DDX1 (BioGRID) [PMID 29395067]; DDX3X (BioGRID) [PMID 29395067]; DDX6 (BioGRID) [PMID 29395067]; DICER1 (IntAct) [PMID 21858095]; DOT1L (BioGRID) [PMID 35850772]; DPF2 (BioGRID) [PMID 28533407]; DPP8 (BioGRID) [PMID 22863883]; DTX2 (BioGRID) [PMID 35198878]; DUSP14 (BioGRID) [PMID 28675297]; DYRK2 (IntAct/BioGRID) [PMID 32707033].
FUBP3 interacts with DZIP3 (BioGRID) [PMID 29395067]; EED (BioGRID) [PMID 24457600]; EIF4ENIF1 (BioGRID) [PMID 29395067]; ELAVL1 (BioGRID) [PMID 29395067]; EP300 (BioGRID) [PMID 33742100]; FAM120A (BioGRID) [PMID 29395067]; FAM120C (BioGRID) [PMID 29395067]; FAM98A (BioGRID) [PMID 29395067]; FANCD2 (BioGRID) [PMID 31180492]; FBL (IntAct/BioGRID) [PMID 29568061, 34079125]; FBXO32 (BioGRID) [PMID 33462405]; FMR1 (IntAct/BioGRID) [PMID 26949739, 29395067]; FN1 (BioGRID) [PMID 19738201]; FOXA1 (BioGRID) [PMID 27926873]; FOXA3 (IntAct/BioGRID) [PMID 25609649]; FOXB1 (IntAct/BioGRID) [PMID 25609649]; FOXE1 (IntAct/BioGRID) [PMID 25609649]; FOXF1 (IntAct/BioGRID) [PMID 25609649]; FOXL2 (IntAct/BioGRID) [PMID 25609649]; FOXP3 (IntAct/BioGRID) [PMID 25609649]; FOXQ1 (IntAct/BioGRID) [PMID 25609649]; FOXS1 (IntAct/BioGRID) [PMID 25609649]; FUBP1 (BioGRID) [PMID 26344197, 29395067, 33961781]; FUS (BioGRID) [PMID 29395067]; FXR1 (BioGRID) [PMID 29395067].
FUBP3 interacts with FXR2 (BioGRID) [PMID 29395067]; G3BP1 (BioGRID) [PMID 26777405, 29395067]; G3BP2 (BioGRID) [PMID 29395067]; GARRE1 (BioGRID) [PMID 29395067]; GATA1 (IntAct/BioGRID) [PMID 35140242]; GATA3 (IntAct/BioGRID) [PMID 35140242]; GDI1 (IntAct/BioGRID) [PMID 26496610]; GIGYF1 (BioGRID) [PMID 29395067]; GLDC (BioGRID) [PMID 34244482]; GLE1 (BioGRID) [PMID 29395067]; GRB2 (IntAct) [PMID 17474147]; GRSF1 (BioGRID) [PMID 32877691]; GTPBP1 (BioGRID) [PMID 29395067]; H4C1 (BioGRID) [PMID 30804502]; H4C11 (BioGRID) [PMID 30804502]; H4C12 (BioGRID) [PMID 30804502]; H4C13 (BioGRID) [PMID 30804502]; H4C14 (BioGRID) [PMID 30804502]; H4C15 (BioGRID) [PMID 30804502]; H4C16 (BioGRID) [PMID 30804502]; H4C2 (BioGRID) [PMID 30804502]; H4C3 (BioGRID) [PMID 30804502]; H4C4 (BioGRID) [PMID 30804502]; H4C5 (BioGRID) [PMID 30804502]; H4C6 (BioGRID) [PMID 30804502].
FUBP3 interacts with H4C8 (BioGRID) [PMID 30804502]; H4C9 (BioGRID) [PMID 30804502]; HDAC2 (BioGRID) [PMID 30737378]; HDLBP (BioGRID) [PMID 36244648]; HELZ (BioGRID) [PMID 29395067]; HNRNPA1 (IntAct/BioGRID) [PMID 26496610, 34079125]; HNRNPA2B1 (BioGRID) [PMID 29395067]; HNRNPD (IntAct/BioGRID) [PMID 26496610]; HNRNPH1 (BioGRID) [PMID 26760575]; HNRNPUL1 (BioGRID) [PMID 29395067]; HRAS (IntAct) [PMID 34591642]; HSD3B7 (BioGRID) [PMID 34079125]; HSPA8 (BioGRID) [PMID 32687490]; HULC (BioGRID) [PMID 32572027]; IGF2BP1 (BioGRID) [PMID 29395067]; IGF2BP2 (BioGRID) [PMID 29395067]; ISG15 (BioGRID) [PMID 16009940]; ITGA4 (BioGRID) [PMID 22623428]; KCNK3 (IntAct) [PMID 36012204]; KCTD10 (BioGRID) [PMID 31280863]; KHSRP (BioGRID) [PMID 26344197, 29395067]; KIF14 (BioGRID) [PMID 31586073]; KIF1B (BioGRID) [PMID 29395067]; KIF1C (IntAct) [PMID 36931259]; KIF21B (IntAct/BioGRID) [PMID 26496610].
FUBP3 interacts with KLF5 (IntAct/BioGRID) [PMID 35140242]; KLHL18 (BioGRID) [PMID 33961781]; KRT17 (BioGRID) [PMID 29859926]; LARP4B (BioGRID) [PMID 29395067]; LATS2 (BioGRID) [PMID 24255178]; LGALS9 (BioGRID) [PMID 31995728]; LINC00624 (BioGRID) [PMID 36252997]; LMBR1L (BioGRID) [PMID 31073040]; LRRK2 (IntAct) [PMID 31046837]; LSM12 (BioGRID) [PMID 29395067]; LSM14A (BioGRID) [PMID 29395067]; LSM14B (BioGRID) [PMID 29395067]; LSM4 (BioGRID) [PMID 29395067]; LYN (BioGRID) [PMID 34079125]; MALAT1 (BioGRID) [PMID 28973437]; MARCHF8 (BioGRID) [PMID 35695513]; MARF1 (BioGRID) [PMID 29395067]; MATR3 (IntAct/BioGRID) [PMID 26496610, 29511296, 29884807]; MAU2 (BioGRID) [PMID 31010829]; MBL2 (BioGRID) [PMID 33961781]; MCM2 (BioGRID) [PMID 25963833]; MCRIP1 (BioGRID) [PMID 29395067]; MEN1 (BioGRID) [PMID 35850772]; MEX3A (BioGRID) [PMID 29395067]; MEX3B (BioGRID) [PMID 29395067].
FUBP3 interacts with MKI67 (IntAct/BioGRID) [PMID 26949251]; MKRN2 (BioGRID) [PMID 29395067]; MOSPD2 (IntAct) [PMID 29858488]; MOV10 (IntAct/BioGRID) [PMID 29395067, 30833792]; MRPS31 (BioGRID) [PMID 29395067]; MYC (BioGRID) [PMID 29467282, 35013218]; MYCN (BioGRID) [PMID 35013218]; MYO9A (BioGRID) [PMID 32203420]; NDUFS4 (BioGRID) [PMID 26344197]; NQO1 (BioGRID) [PMID 26344197]; NR2C2 (BioGRID) [PMID 30463901]; NR4A1 (BioGRID) [PMID 33087562]; NTRK1 (BioGRID) [PMID 25921289]; NUP35 (BioGRID) [PMID 32344865]; NUP42 (BioGRID) [PMID 29395067]; NUP62 (BioGRID) [PMID 22939629]; OBSL1 (BioGRID) [PMID 24711643]; OGT (BioGRID) [PMID 32994395]; OTUB1 (IntAct) [PMID 26752685]; OTUD4 (BioGRID) [PMID 29395067]; PABPC1 (BioGRID) [PMID 29395067]; PABPC4 (BioGRID) [PMID 29395067]; PAIP2 (BioGRID) [PMID 29395067]; PARP12 (BioGRID) [PMID 29395067]; PATL1 (BioGRID) [PMID 29395067].
FUBP3 interacts with PAX9 (IntAct/BioGRID) [PMID 20211142, 35140242]; PCBP1 (BioGRID) [PMID 26344197]; PCBP2 (BioGRID) [PMID 26344197]; PDHA1 (IntAct/BioGRID) [PMID 29128334]; PDIA5 (BioGRID) [PMID 33961781]; PINK1 (BioGRID) [PMID 31300519]; PLEKHA4 (BioGRID) [PMID 31091453]; PRKN (BioGRID) [PMID 35256949, 35509820, 35987950]; PRMT1 (BioGRID) [PMID 34728620]; PRRC2A (BioGRID) [PMID 29395067]; PRRC2B (BioGRID) [PMID 29395067]; PRRC2C (BioGRID) [PMID 29395067]; PRSS2 (BioGRID) [PMID 33961781]; PSPC1 (BioGRID) [PMID 29395067]; PTEN (BioGRID) [PMID 31685992]; PUF60 (IntAct/DIP) [PMID 20711187]; PUM1 (BioGRID) [PMID 29395067]; PUM2 (BioGRID) [PMID 29395067]; PYHIN1 (BioGRID) [PMID 28077445]; QKI (IntAct/BioGRID/HPRD) [PMID 16713569, 21516116, 25416956, 31515488]; R3HDM1 (BioGRID) [PMID 29395067]; R3HDM2 (BioGRID) [PMID 29395067]; RAB10 (BioGRID) [PMID 26344197]; RAF1 (BioGRID) [PMID 36244648]; RAVER1 (BioGRID) [PMID 29395067].
FUBP3 interacts with RBM12 (BioGRID) [PMID 29395067]; RBM20 (BioGRID) [PMID 29395067]; RBM33 (BioGRID) [PMID 29395067]; RBM39 (BioGRID) [PMID 28302793]; RBM47 (BioGRID) [PMID 29395067]; RBM6 (BioGRID) [PMID 29395067]; RBMS1 (BioGRID) [PMID 29395067]; RBMS2 (BioGRID) [PMID 29395067]; RBPMS2 (IntAct/BioGRID) [PMID 32296183]; RC3H1 (BioGRID) [PMID 29395067, 30209976]; RC3H2 (BioGRID) [PMID 29395067, 30209976]; RECQL4 (BioGRID) [PMID 29229926]; RHOA (IntAct/BioGRID) [PMID 26496610]; RNF123 (BioGRID) [PMID 29676528]; RNF2 (BioGRID) [PMID 24457600]; RNF43 (BioGRID) [PMID 34702444]; RPA1 (BioGRID) [PMID 24332808]; RPA2 (BioGRID) [PMID 24332808]; RPA3 (BioGRID) [PMID 24332808]; RPS20 (BioGRID) [PMID 34079125]; SAMD4B (BioGRID) [PMID 29395067]; SAV1 (IntAct/BioGRID) [PMID 24255178]; SEC16A (IntAct/BioGRID) [PMID 26496610]; SECISBP2 (BioGRID) [PMID 29395067]; SERBP1 (BioGRID) [PMID 34079125].
FUBP3 interacts with SF1 (IntAct/BioGRID) [PMID 26420826, 29395067]; SIRT7 (BioGRID) [PMID 22586326]; SMAP2 (BioGRID) [PMID 29395067]; SMARCAD1 (BioGRID) [PMID 21549307]; SMARCB1 (IntAct) [PMID 30108113]; SMARCC1 (BioGRID) [PMID 26344197]; SMG5 (BioGRID) [PMID 29395067]; SMG7 (BioGRID) [PMID 29395067]; SNRNP70 (BioGRID) [PMID 29802200]; SOS2 (IntAct/BioGRID) [PMID 32203420]; SOX2 (BioGRID) [PMID 34732716]; SP7 (IntAct/BioGRID) [PMID 35140242]; SSX1 (IntAct/BioGRID) [PMID 20211142]; STAU1 (BioGRID) [PMID 36232890]; STIP1 (BioGRID) [PMID 33239621]; SUMF2 (BioGRID) [PMID 35831314]; SUZ12 (BioGRID) [PMID 24457600]; SYNCRIP (BioGRID) [PMID 29395067]; TANK (IntAct/BioGRID) [PMID 30561431]; TARDBP (BioGRID) [PMID 20020773]; TDRD3 (IntAct/BioGRID) [PMID 24981860, 29395067]; TGIF2LX (BioGRID) [PMID 33961781]; TIA1 (BioGRID) [PMID 29395067]; TIAL1 (BioGRID) [PMID 29395067]; TIPARP (BioGRID) [PMID 35439318].
FUBP3 interacts with TNIP2 (IntAct/BioGRID) [PMID 27609421, 30561431]; TNRC6A (BioGRID) [PMID 29395067]; TNRC6B (BioGRID) [PMID 29395067]; TNRC6C (BioGRID) [PMID 29395067]; TOP3B (BioGRID) [PMID 29395067, 34709727]; TRIM28 (BioGRID) [PMID 29955894]; TRIM56 (BioGRID) [PMID 29395067]; TRIM67 (BioGRID) [PMID 36215168]; TUT4 (BioGRID) [PMID 29395067]; UBAP2L (BioGRID) [PMID 29395067]; UNK (BioGRID) [PMID 29395067]; UPF1 (BioGRID) [PMID 29395067]; USP54 (BioGRID) [PMID 29395067]; VCAM1 (IntAct/BioGRID) [PMID 19738201, 22623428]; WDR5 (BioGRID) [PMID 33022573]; XBP1 (IntAct/BioGRID) [PMID 20211142]; XRN1 (BioGRID) [PMID 29395067]; YLPM1 (BioGRID) [PMID 29395067]; YTHDF1 (BioGRID) [PMID 29395067]; YTHDF2 (BioGRID) [PMID 29395067]; YTHDF3 (BioGRID) [PMID 29395067]; ZBTB10 (BioGRID) [PMID 30629181]; ZC3H18 (BioGRID) [PMID 29298432]; ZC3H7A (BioGRID) [PMID 29395067, 30995489]; ZC3HAV1 (BioGRID) [PMID 29395067].
FUBP3 interacts with ZCCHC3 (BioGRID) [PMID 29395067]; ZFP36 (BioGRID) [PMID 29395067]; ZFP36L1 (IntAct) [PMID 36931259]; ZRANB1 (BioGRID) [PMID 35944360].